# Klebsiella

Organism: Homo sapiens
Source: Enrichr library Rare Diseases GeneRIF Gene Lists
Set type: genes associated with a disease
Resource: https://www.ncbi.nlm.nih.gov/gene/about-generif

Genes (29):
TLR4 DUOX2 NLRP12 ITGA5 IL12RB1 PRM1 MIR155 NRG4 FOXP3 TLR2 TLR6 CXCL1 ITGB1 CAMP HBA1 ADI1 ERBB4 APOA1 HMGN2 IL36G VTN PPARG MIF BPIFA1 PRM2
MIR23A IL22RA1 FBXW12 IL17A
